Tmem127
Mus musculus, miEAA, NPInter mature

microRNAs (7):
mmu-miR-137-3p, mmu-miR-23a-3p, mmu-miR-23b-3p, mmu-miR-433-3p, mmu-miR-615-3p, mmu-miR-669b-5p, mmu-miR-742-3p
